Organism: Homo sapiens
Source: Harmonizome dataset GeneRIF Biological Term Annotations
Set type: biological term
Association: gene-biological term associations from literature-supported statements describing functions of genes
Measurement: association by literature curation

Genes (43):
HSPA5 CASP3 CRYAB HRAS F2R DIABLO ALOX12 E2F1 DAXX CRYAA XIAP SLC5A7 NFKB1 ERBB2 GP6 PAWR MIR376C RASSF2 TFF2 PGR NR1I2 CTSG AKT1 TOP1 TERT
DAPK3 F2 BACE1 F2RL1 CASP8 F3 PTEN F2RL2 WT1 CSNK2A1 RAP1B TNFSF10 AR TGFB1 F2RL3 CFLAR MASP1 GP1BA

Gene list: par4
